Set: PMC9538974-JCB 202111137 TableS3.xlsx-AD16 EX527 Down Genes GO BP-Unnamed 35
Species: Homo sapiens
Database: Enrichr library Rummagene signatures
Study: PMC9538974
Set type: gene sets mined from supplementary tables of open-access papers
Resource: https://rummagene.com/

Labelled down (17):
DHRS3 ACADM SERPINE1 CAT PPARGC1B MMP28 APOD ITGA6 TIMP1 ADAMTS9 SNAI1 COL1A1 PFKFB1 VCAM1 ITGB2 ADH4 LOXL3
